# GAGGUGA

Organism: Arabidopsis thaliana
Source: miEAA, miRBase Seed family mature

microRNAs (1):
ath-miR5662
